Organism: Danio rerio
Source: Alliance of Genome Resources curated wild-type expression
Aspect: zebrafish anatomy

Genes expressed here (5):
- bmp15 (bone morphogenetic protein 15): (Adult, RNA in situ) PMID:16210364
- inha (inhibin subunit alpha): (Adult, RT-PCR) PMID:19602521
- lhcgr (luteinizing hormone/choriogonadotropin receptor): (Adult, RT-PCR) PMID:30242697; (Adult, RT-PCR) PMID:19602521
- pgr (progesterone receptor): (Adult, immunohistochemistry) PMID:19741205
- tp73 (tumor protein p73): (Adult, RNA in situ) PMID:12859970

Structure: thecal cell layer
Multi-tissue structure of the ovarian follicle, composed of stromal cells and capillaries that covers oocytes.  The thecal layer is external to the granulosa cell layer.
Identifier: ZFA:0001113
Synonyms: thecal cell layers
Parent terms: is a anatomical entity; is a multi-tissue structure; part of ovarian follicle
